# DNA repair-dependent chromatin remodeling

Organism: Caenorhabditis elegans
Source: Gene Ontology annotations
Aspect: biological process
Evidence codes: IBA biological aspect of ancestor

A chromatin remodeling process that allows DNA repair enzyme to access genomic DNA and repair DNA lesions.

Genes annotated directly (2):
- JC8.7 (Zinc finger, CCHC-type): involved in, IBA
- trr-1 (Transcription-associated protein 1): involved in, IBA

Identifier: GO:0140861
Synonyms: DNA damage-dependent chromatin remodelling
Parent terms: is a chromatin remodeling; part of DNA damage response
